microRNA set: KIAA0247
Species: Homo sapiens
Database: miEAA, NPInter mature

microRNAs (11):
- hsa-miR-2276-3p
- hsa-miR-489-3p
- hsa-miR-138-1-3p
- hsa-miR-1267
- hsa-miR-656-3p
- hsa-miR-3163
- hsa-miR-106a-3p
- hsa-miR-6835-3p
- hsa-miR-138-2-3p
- hsa-miR-374a-3p
- hsa-miR-410-3p
